# Borjeson-Forssman-Lehmann syndrome

Organism: Homo sapiens
Source: DisGeNET, all sources
Class: Disease or Syndrome

Score 0.3 or more (1):
PHF6

Score below 0.1, mostly text-mined (8):
- DLG3 (discs large MAGUK scaffold protein 3)
- FGF13 (fibroblast growth factor 13)
- HPRT1 (hypoxanthine phosphoribosyltransferase 1)
- PAK3 (p21 (RAC1) activated kinase 3)
- RASGRF1 (Ras protein specific guanine nucleotide releasing factor 1)
- SOS1 (SOS Ras/Rac guanine nucleotide exchange factor 1)
- ABCG2 (ATP binding cassette subfamily G member 2 (JR blood group))
- ARHGEF6 (Rac/Cdc42 guanine nucleotide exchange factor 6)

UMLS: C0265339
